HCC89
Homo sapiens, Harmonizome dataset Klijn et al., Nat. Biotechnol., 2015 Cell Line Gene Expression Profiles

cell line derived from kidney (Klijn et al., Nat. Biotechnol., 2015)

Set type: cell line
Association: gene-cell line associations by differential expression of gene across cell lines
Measurement: gene expression by RNA-seq

High expression (724):
RNF185, CGNL1, RNASET2, BIVM, TLCD4-RWDD3, PLIN2, RAB42, ARHGAP1, PPP1R37, TLCD4, VEGFA, LOC100130705, KCP, LRRC8E, LOC100507487, TBC1D20, AMZ1, PGRMC2, ORAI3, POGLUT2, SYNPO, RBCK1, HMOX1, C1QL1, RBBP9,
SIRPA, PKD2, B4GALT7, FBXO17, CNDP2, COXFA4L2, PLBD2, GNS, APLN, ARRDC3, STEAP3, NF2, F2R, CDK18, NPC1, AK4, CRISPLD2, NEU1, PPP1R3B, TRIOBP, UBA6, IPO13, DEPP1, SNX33, EEA1,
RDH13, IGFBP3, DYSF, DRAM1, TBL1X, GSDME, TCTN1, AGPAT4, TMEM63B, ZNF395, CELSR1, ARL4C, C2, SNTA1, SLC38A7, NPEPL1, TNS1, MXRA7, PLCB4, SLC15A4, ITM2B, TP53BP2, ARSA, GRAMD4, PTPRB,
STX4, PMM1, SNX3, ABHD12, AP5Z1, PSAP, GCC2, SLC35B3, SYNE1, TTYH3, GPNMB, CD24, RSPH3, PRKAG2, NDST1, TOM1, SLC38A12, VPS41, GALNS, RRAGA, FBXL19, LPCAT1, MAP7D2, MLYCD, LSS,
HSD17B14, CEMP1, MGST1, QPRT, VLDLR, SLC25A1, UAP1L1, RTL6, GRN, ZNF358, WIPI2, LRP1, MEGF8, DNAH11, TPK1, MBD5, IRS2, ITGB5, RPS27L, PGF, TMCC1, SGCE, SHISA4, CSTB, SAMTOR,
VAC14, RAPGEF3, TSPAN9, AIG1, HGSNAT, LOC100507156, FBXO25, ZNF771, SLC25A16, DNAPTP3, PAPLN, CTSD, ARSD, DLG1, MVD, HSD3B7, MACROD2, NDRG1, AKR1B1, MGLL, CFAP221, KLHL7, PAM, RBM43, SLC48A1,
TBC1D2B, TGFA, UBXN6, WNT2B, SLC29A4, EGLN3, CDKN1A, ADGRG1, OSTM1, FAXC, RHBDF2, LEPROT, ACO1, RRAGC, SEC22B, CLN8, ACSS2, PLEKHA5, TSPO, RHOBTB1, LRRN4CL, SNAI3-AS1, ZNF114, PGAM1, IGF2R,
PLEKHM2, TMEM217, GNPTG, VEGFB, CBY1, PIK3IP1, LAMP1, BIVM-ERCC5, RRM2B, SPAG4, ELFN2, LACTB, CD2BP2, UXS1, GNPTAB, LOXL2, DLG1-AS1, GUCD1, CPNE7, CFAP58, CITED2, SLC35F6, MICAL3, NXPH4, DIP2C,
CARD10, ATP6V0E1, PPARA, LOC100507460, ARRDC4, RCBTB2, BICD1, ANO10, CCDC92, DHCR24, AMDHD2, MVK, RPS6KA2, CTSA, SH3BP2, DNAI4, TMEM45A, SYTL2, GLS, RNF215, EHHADH, ABCC4, WHAMMP3, ZDHHC8, RWDD3,
COMMD7, APBA1, MAP3K7CL, PNPLA3, DAB2, SPIRE1, LRRC37A3, MAN2B2, MYO1E, MIR762, ACAD11, ZNF12, ITGB8, TCN2, ZBTB47, IQCE, CDC50A, ATP6V1C1, DDIT4, HEXB, TRAM1, SMIM3, HPS1, LIPA, IGFBP7,
SLC17A5, CP, TBC1D10B, LOC100129781, HM13, RBPMS, TPM1, SLC41A2, CDKL5, GXYLT2, PRKAR1B, POLH, MTMR3, DESI1, SLC4A3, UBAP1, MAN1B1, DIXDC1, HPS3, CTSZ, HS1BP3, SH2D5, DUSP3, SLC39A13, TNFSF10,
MYLK-AS1, SPNS1, RRAS2, IL20RB, STX7, FSTL3, CA9, KANK2, TMEM86A, ANKS3, SLC22A5, LMF2, MRAS, RAB11FIP5, EIF4ENIF1, CRYZ, HEXA, CUTA, BDH2, TPST2, OPTN, MMP24, SLC35F5, DGCR6, MTCL1,
LPIN3, POFUT4, NPHP3-ACAD11, ZNF83, BEND7, SLC16A3, MRNIP, LINC03124, GBA1, KCTD12, EPG5, B4GALT5, ABLIM3, TMEM248, STX16-NPEPL1, MIR4709, COL18A1, LFNG, PISD, LAPTM4A, PFKP, PARD3, TMEM44, HHAT, PROS1,
ARL1, RFNG, B3GNT4, TRIB3, NEK6, RTN4R, IFITM10, TSPAN17, SLC2A13, TNFSF9, CREB5, MIF, KLHL36, SMAD7, TMEM106B, MYLK, MIF-AS1, IL17RA, PTPRM, CFAP206, DCPH1, GLMP, KCTD17, MSMO1, CNN3,
GAS2L3, PRCP, WNT5B, CLCN7, CYB5R3, ZBTB20, UBA6-DT, CLTCL1, KAZN, OGFRL1, WASHC4, MGARP, SPMIP4, CEP112, SMPDL3A, BMP2K, ITGA1, PFKFB3, ALDH8A1, RIN2, GLIS2, NAGPA, RMC1, TRAPPC5, IKBIP,
INSIG1, HEXA-AS1, SCAMP4, RNF216, DTD1, PRKCA, RAB36, RAB29, ZNF629, RHOB, SLC25A30, FBXW8, MARCKS, FBXL2, TMEM234, VAC14-AS1, CUL7, MOSPD1, GNAT2, DNAL4, VCAN, FZD6, PI4K2A, ITPR1, IQUB,
NPC2, TANC2, SOD2, ANXA4, PPP2R3A, ANGPTL4, DHCR7, PSD3, TBC1D22A, EHD2, VKORC1, TESK1, TARS3, GAS6, FAM234A, TPP1, PHLDB1, BRI3, ZNF611, CD151, KMO, SLC60A2, EFEMP2, PAX8, ATP6V0C,
PEA15, PCDHB9, ATOSB, CDON, TOLLIP, NBEA, MGAT4B, WFDC21P, FZD1, XPNPEP3, LMAN2, ACSL1, STARD4-AS1, DNAAF4, HKDC1, VAT1, PLK2, SNX16, UBE3B, PITPNM1, EHHADH-AS1, VPS37D, TRIM22, RHOQ, WDR91,
SNPH, SNAPC1, MCTP1, GPR146, CLTA, RABL2B, ECHDC1, LOC100129550, BTBD19, STK36, TMEM140, CHST3, PRDX5, PFKL, SLC35E1, PLOD2, BCKDK, ZMAT3, OTUD1, DSE, TSPAN12, CYBRD1, PGM1, NEDD4, TUBA1A,
GBA1LP, SLC2A1, MPC2, SYTL3, SLC6A6, FAM220A, FNIP2, LRP4, SOAT1, FUCA2, KDELR2, CYP4V2, FNIP1, APOL2, TMEM127, SERINC1, DNAAF9, CARS2, ASAH1, RMND1, SIRT2, PIGG, ZC3H7B, TRPC4AP, SLC30A4,
FAHD1, PTPN13, TMBIM4, GEMIN8, RNF40, SKAP2, PAG1, ABTB2, RASD2, CORO1C, PHLDA3, SLC2A9, AAK1, SRGAP1, MIR3936HG, SEMA3C, DUSP18, SLC5A3, PIP4K2A, ICOSLG, RILPL1, ABI3BP, DGCR6L, KALRN, ARFGAP3,
AHNAK, ZFP36L1, POU5F1, DNASE2, ROPN1L, NR2F2, ERG28, EXOC7, PGLS, RIPK1, CD276, SUMF1, TM4SF19, CCZ1B, TCEAL9, SPRING1, VEPH1, PRICKLE2, BCL7C, TP53INP1, CEBPD, MALSU1, ADAMTS7, TRAM2, DNMT3B,
WASHC3, SLC25A23, NHLRC3, OSBPL8, SULF2, MROH1, STAT6, BTN3A3, RRAGD, RAC1, CCDC146, RAB9A, HSBP1, BHLHE41, RTL8C, ANK2, NDUFB2-AS1, ANO6, SCARB1, EDEM2, RCN1, LINC02901, QRICH2, SLC66A1, SGSH,
HOXA5, FBRS, CASTOR1, LOC729603, JAK1, PLEKHM1, SMPD1, HOXA3, HMGCL, ITGAV, DYNLT1, TLN2, EPS8L2, RSU1, LRP4-AS1, GRB10, RIT1, QKI, KNDC1, PLEKHA2, ADM, CLN3, TRIP6, THBS2, MT-TT,
YIPF3, CPQ, PCYOX1, MEGF6, HOMER3, TSC1, IMPA2, CHPF, DAPK1, TXNIP, FAH, ENO2, CST3, ESR2, MCOLN1, GNA12, PKD1L2, SLC16A4, SH3BP5L, MMP14, ABCA12, TPI1, TLL2, SLC6A8, STARD4,
SELENOP, C1S, SPON2, L1CAM, SERPINE1, PVR, UBE2L3, H6PD, RASSF4, ARLN, LOC653739, NAPA, GOLM2, OSCP1, SEPTIN2, CCDC152, LOC100506870, LOC100510710, EPAS1, SMO, ST13, NDUFB2, TGFBRAP1, LIMK1, ALS2,
CCDC148, CD109, PINK1, MYH9, BORCS7-ASMT, MFAP3L, PCDHGB7, SDCBP, LOX, STAT2, RND3, ATP6V0D1, AHNAK2, FKBP10, TGFBI, PIK3R2, SEMA4B, TBC1D9B, NREP, JUN, FLCN, PTDSS2, NHERF1, HFE, ANKMY2,
BET1, KDELR3, PXDC1, PDE6G, P4HA2, NFKBIZ, NPHP3-AS1, JAZF1, AS3MT, FAM229B, OSBPL3, CUX1, ZACN, LZTR1, ADAP2, OS9, MMAB, PDXK, IFI27, CTSO, BNIP3L, TLN1, FBN1, NUCB1, TMEM64,
CD63, LCA5, SEC23B, ADAM10, EMP3, BBS2, SPOCK1, CAMK2N1, TULP3, CAPZA2, SERPINB6, PPFIA4, ATP6V1E1, TMEM263, CCDC93, RAB22A, SNORD58B, RNF149, PGRMC1, SIN3B, LRP12, IRF5, FHOD3, DCUN1D3

Low expression (843):
FANCM, HNRNPCL1, H2AC11, LOC649330, VHL, LOC284009, GNPNAT1, OGA, GID8, HDHD3, ARHGEF26, SYNGR3, C17orf107, TAF4, SACK1G, STPG4, RND1, PPP6R3, SNORA23, ARHGAP19, DUSP12, MEI1, LIN52, SYNE4, FANCE,
ARPC5L, PROCA1, GALR2, PRPF6, FOS, SLC25A25, CHTOP, CNTRL, YTHDF1, PRMT5-AS1, UBE2T, MIR4639, CREB3L4, H2BC11, SLC4A9, GPR3, H2BC20P, MIRLET7D, MPHOSPH10, SNRPA, ZNF207, FAM167B, RTBDN, BRIX1, CHCHD10,
SNRPA1, LTK, PYCR1, CKS1B, NGDN, LSM14B, NUP88, ANP32AP1, RPAIN, AUNIP, DOLPP1, SNORD15B, AKNA, UBALD2, EXOSC2, PRMT5, DHRS11, SMG7, WDR89, C9orf78, H4C5, SRSF7, ANP32B, MUTYH, ZNF507,
MYLIP, SS18L1, BIK, SKA2, NFYC-AS1, ACTA1, SNW1, NEK2, MIR4793, SPRTN, SRSF1, H3C2, SNAI1, TRIM65, ADAMTS4, SRSF5, LIN9, SMA4, CDC25C, PAK6, NRARP, CSTF2, THEMIS2, PSMA3, CRLF1,
SPOUT1, AURKB, H2BC21, FERMT3, NLRP9, DKC1, ARHGAP19-SLIT1, MTG2, ELF2, SNORD14B, MRGBP, LOC100289511, SGO1, DLL4, MED6, MARCKSL1, POP5, MIR3658, ATL2, ACTL6A, GMEB2, PPP3R1, CLUHP3, ALOX12B, STEEP1,
TADA2A, FUBP1, ALKBH1, PSMC6, XPO1, TKTL1, CDK5RAP2, CCDC12, USP39, PRIM1, KIF22, LCTL, UCK2, VPS72, LOC100134091, LOC728715, HNRNPA1P10, FAAHP1, VRK1, KAZALD1, ARHGEF19, SDE2, EXOC6, CNBD2, EXOSC9,
LRRC75A, SUPT16H, TIPIN, RBM18, OSGEP, FRG1BP, PWP2, FARSB, BRPF1, PFKFB1, GART, RBM27, CEP85, CASC3, DENND6A, SNORD45A, NASP, CCDC138, HNRNPU, TRA2B, TEX10, PRPF4, PSMC1, RALGAPA1, TUBD1,
CCT8, HNRNPA3P1, HNRNPA2B1, ICAM5, SLC46A3, E2F6, HNRNPC, STRBP, TCERG1, ZNF341, TPSG1, SLC25A5, CEP76, SLC25A19, MTMR1, L2HGDH, PNN, PSMC3IP, MIS18A, YY1AP1, SF3B4, SRSF3, SP2, FBXO45, PELP1,
CCNK, MRPL16, WDR53, CHAC2, CEACAM1, LOC441242, BAG4, MIS12, PDCL, GTF2H2C, MTHFD2, RUVBL1, LOC100287042, SMC4, HSPA14, PPM1M, C22orf15, REEP4, NUP188, DYRK1A, MIR4742, HNRNPLL, WDR20, ZNF552, SFPQ,
SRP54, AHSA1, HMGA1, PMF1-BGLAP, POLE2, JMJD7, ZWILCH, SH3BP1, SLC25A5-AS1, MCCD1, POLR3K, LDLR, SOX15, FAM217B, TOE1, MPIG6B, SLC10A7, ERH, MIR600, PMF1, LRR1, HNRNPK, PLK4, MLX, SET,
MND1, TTI2, PIPSL, STXBP5L, KAT7, CPSF2, CDC25A, INIP, RPGRIP1, ZNG1F, NKRF, GABPB1, XRCC3, KIF2C, SLC2A4, EMC9, EFNA2, LIG3, LSM6, CDC6, BACC1, METTL25B, GAPVD1, NDC1, KIF15,
SDF2L1, ZFR, TAF5, C14orf93, PRPSAP2, RBMX, VSIG10L, GMPS, MIR877, TRAIP, DMAC2L, PSMD11, ACYP1, ACAT2, DNAAF2, STARD7, RAD18, DHODH, DHX15, DPH6, CCNB2, PPP6C, TIMM23B, PSMA7, SIN3A,
LOC148709, CDC42EP2, PIGW, MRRF, METTL16, RPL12, CEP83-DT, ZBTB6, SNRNP40, COIL, HNRNPH3, ALDH3A2, MNAT1, COPS3, BRMS1L, GRHL1, SAMD10, CALM2, ETV4, TPRKB, CNKSR1, RGS16, SDHAF1, MIR497HG, SURF2,
PRR15L, SLC39A4, URB2, SDHAP1, DAP3, SF1, NIF3L1, RCCD1, LOC100288842, PQBP1, HELLS, NOLC1, AP4S1, ATRIP, CCT3, GNL2, SUMO3, ERN2, UTP14A, ZFP36L2, ITGAM, LOC100507373, CIDEB, SYT2, CTPS1,
HNRNPR, NRDE2, CCT4, CEP128, C1orf162, VCPKMT, NAF1, NUF2, TMEM164, LINC00999, RUMY1, MIR1226, SCAF4, NCAPH, NAIP, DHX9, CNOT10, SNORD25, CDK5RAP1, PRMT2IP, BLM, VBP1, PARP2, LINC00910, LOC100506325,
CLK2, RSKR, C5orf34, MEIG1, CALHM2, NUP54, NOSTRIN, LOC100506248, PSMD4, NCF2, CDCA8, MCM6, CBX4, EPOP, HNRNPL, GNL3, HHEX, ARRB2, SF3B2, ORC6, USP1, UCKL1, TMEM238, H2BC6, CHD7,
SS18L2, ITGB1BP2, PIGA, CDKN3, IRF2BPL, GTF2IRD2P1, NUP214, ABCG5, PDIK1L, TARDBP, QRICH1, NBR2, RCOR2, NUCLEOLIN, GPKOW, LINC00847, GRK2, IPPK, RRM1, GEMIN2, HDAC1, B4GALNT3, GATAD2B, RHEBL1, TIMM17B,
UBL7-DT, RPGR, H2AC20, LEAP2, MTMR9LP, NFYC, HROB, MTHFS, HIRIP3, LENG1, SUV39H1, RPA1, BCL2L2-PABPN1, USP16, DHX30, PPP1CC, TMOD1, FUS, ASF1B, NSMCE4A, GLRX5, PTAFR, STIM2, ABCE1, NRF1,
SAMD1, FLRT1, KCNN3, ELP1, CTC1, FBXL22, DCAF1, RAD21, POC5, ZNF839, LEO1, TAMM41, TLCD1, OXNAD1, TAF5L, METTL3, MTIF2, CENPA, CPSF3, CNBP, KHDRBS1, COL9A3, MCM3AP-AS1, NUP35, SLIRP,
DIAPH1, RNF220, ORC1, GEMIN4, ISG20L2, MAK16, ANP32E, LRIF1, DSCC1, TEDC2, PLK1, TMC6, RBM12, TROAP, NCBP1, BORA, MCM10, HAX1, SNORD51, SENP2, RFC4, SNORD4A, RTRAF, RRM2, SNORD103B,
PPP4R2, PPP2R5E, PSME3, FANCD2, ATIC, TOR2A, SMC3, GGCT, CLCN2, MAST1, HSD17B8, CPSF6, ANP32A, ILF2, PNPT1, IWS1, RFC3, STIL, PYCR2, NUP155, PSME2, PABPN1, SPAG5, RANBP17, HNRNPM,
PINX1, COA7, C1QBP, CDC26, TOX4, DHPS, FIP1L1, MCM7, PPIH, ACOT1, LOC100507670, C20orf204, SH2D2A, IMPDH2, PPAT, FBLIM1, MIR4453HG, EIF5AL1, CEP135, CD4, WAS, CATSPERD, PPP4R3A, SCYL3, TEDC1,
ST20-MTHFS, WDR74, MYBPC3, KIF11, GRAMD1B, HASPIN, ALOXE3, PPP2R5C, E2F2, NFATC3, MPP2, KNSTRN, HLTF, ZBTB26, RBM25, ZNG1E, ADRM1, RRP15, NTAQ1, TUBGCP3, MRPL50, SASS6, RBM14, CXADR, MIR632,
PHLDB3, TINF2, TRIM11, KMT5B, ETHE1, MRPS5, SLC25A15, MIR4453, GTPBP3, SPC25, WRAP53, FANCC, ACOT2, CELSR3, TSPYL2, NCAPD3, CBX8, HMCES, LINC00921, SNORA70, MROH6, PPIP5K1, LMNB1, ZCCHC4, C1orf220,
SRRT, IRAG1, SNRPG, EIF2S1, EMC3-AS1, UPF3B, LOC100129518, NAIF1, GNA15, DIPK1B, OVOL3, SNORA26, TEX19, MRPS31, ERCC6L, RWDD2B, RGS19, RFC5, ARMC8, SNORD98, DEPDC1B, CTCF, TAF1A, H1-0, IER2,
ZNF143, CDCA5, SCNM1, ALKBH2, DCAF15, TIMM8A, TNFAIP8L2-SCNM1, PPP1R13B, COQ6, BUD13, POLR2D, SAFB, STIP1, PHF8, BUB3, ING1, HAUS3, DAZAP1, TFR2, ZBTB42, MREG, CFAP298, MARK3, MPL, PAXBP1-AS1,
CCAR1, PER1, CGRRF1, CCDC85C, EXO1, PSME4, FBXO34, ATP6V1B1, RNU2-2, MTHFD1, FASTKD3, THUMPD2, FANCD2OS, NSRP1, MROH7-TTC4, HSH2D, ZGPAT, FIRRM, LOC100272217, PYGO2, ETV3, BUB1B, RCAN3, C1QL3, NGFR,
TDP1, FBXO24, MRPL10, TYW1, CENPV, RBBP5, TTC32, NKD1, DHX36, PALD1, ZNF670, ZBTB49, VIL1, ZBTB46, TTC5, PA2G4, GPATCH4, PPP1R8, CLEC4A, TACC3, BARD1, PRPF19, SPDYE1, RAD23B, RAPGEFL1,
NAPRT, CCT6A2P, ZNF678, TRMT2B, PDCD2L, ARHGAP11A, PSMB3, SMC2, CHCHD4, NUSAP1, CDK1, TMPO, H1-4, LINC01126, CHAF1B, LYAR, STMN1, ATAD2, CDCA4, PCOLCE-AS1, RMI1, AHCTF1, SRPK3, TESK2, ZBTB21,
POLR3B, MYO15A, GSTZ1, NAA15, EWSR1, PSMD3, DNA2, TTC4, RFWD3, TOPBP1, CHD1, DTL, PODXL2, FANCG, RCC1, OSBPL2, MCM3AP, GOT1, TMEM11, EED, BCL6B, DDIAS, RAD1, NFXL1, MYBL2,
POU2F1, PAXBP1, LMTK3, DYNLL2, PRPF3, GHDC, H2BC13, RBBP7, MIR4426, PNP, ASB6, EPC2, MCMBP, RAD21-AS1, ESCO2, SNORA62, DIDO1, SSRP1, DHX33, FOXN2, NSG1, LOC285074, ZNF146, ABLIM2, PRR3,
THAP9, SENP3-EIF4A1, TOMM20L, NFATC4, SNORD38B, ADGRL1, CCT5, POC1A, TOP2A, CDC14A, CCT7, KLC1, ZNF267, SNORD26, ZRANB2-AS1, RAD51, ZNF280C, FIGNL1, FLJ41757, RNU2-1, PYGM, WDHD1, HSP90AB1, TRAP1, DNAJC9,
SLC25A35, NUP160, MSS51, ING5, H2AC7, NOP9, HAP1, SLC7A6OS, SLC60A1, DLGAP5, CHRNA5, SLTM, NDUFS3, PATZ1, HNRNPD, EIF4A1, PSMC3, CEBPZ, LIAS, CNOT3, CDK5R1, LOC100506985, HSP90AA1, GTF3C2-AS1, MRM3,
ZNF326, H2BC7, PRPF8, N4BP2, HMMR, MIER2, SNORA55, DCST1, HCN2, TRNT1, CCNA2, HMGB2, SNRPD1, RNASEH1, ARIH2, AIFM3, NDRG4, ZSCAN5B
